MYF5 (myogenic factor 5) (part 2 of 2)
Homo sapiens, GTRD 20.06

Method: at least one ChIP-seq meta-cluster of the factor in the promoter, -1000 to +100 bp from the transcription start site

Bound genes, continued:
RUFY1-AS1, AC078883.2, ATM, ENSG00000259171, ENSG00000279951, MOGAT2, ENSG00000273004, LRP3, H3-3B, BRINP2, AC134312.1, RN7SKP235, ZFHX3-AS1, TXNL4B, ERRFI1, LMAN2, ZIC4, ZNF33A, EPM2A, SYT1, SUGT1, RPL7A, KIF18B, ATG101, PDHX,
POU2F1, JSRP1, KIF1B, STARD3NL, ENSG00000267144, MRPS34, TRIM23, TMEM209, NRP2, EEF2KMT, RNVU1-21, SNORA64, SWSAP1, PRKAG2, DAP3, GEMIN6, ID4, PHC2, OSBPL8, GK5, CTNNB1, SEC11C, ANKRD54, PLAAT1, TRPM4,
PGBD5, N4BP2, ENSG00000244061, PPRC1, RAP1B, ENSG00000270024, GATAD2A, TUBA1A, USP30, HNRNPH3, ATXN7L1, MATR3, ARID1B, RABGEF1, ENSG00000267581, RNU6ATAC, CTC1, ETHE1, HSPE1, ALDH7A1, MON2, SMYD1, CAMSAP2, ENSG00000259316, DHFR,
DMGDH, CORO7-PAM16, C6orf89, TXLNB, AL592295.4, MSL2, JPX, FOS, PPP1R12C, ENSG00000234122, SERP1, TMEM123-DT, C2orf92, AC016405.2, CREBZF, SMIM2-AS1, MYLIP, IDS, RANBP3-DT, CDK10, ATP5MF, MIR4435-2HG, SARAF, TRMT11, MGAT1,
ENSG00000186940, AARS2, ENSG00000269921, SNORD58A, HIKESHI, CDH15, H3C4, CARD8-AS1, ENSG00000196605, INPP4A, AC011456.1, LOC101928893, OSGIN2, FAM135A, GDF5, RIPOR3, USP7, KRTAP1-3, HRAS, MYLK3, CWC27, RPL15, AC009961.1, PRPF39, IGLV6-57,
GTF3C2, MAP3K7CL, CDKAL1, XRN1, MYH9-DT, AC010632.1, MPV17L2, STAU2, NFKBIZ, DCBLD2, SPON2, DHFR2, RPL17, SEC63, PCDH9, APP, ENSG00000262481, ZW10, ZSCAN12, WDR36, PLS3, AAMP, FNBP4, SDAD1, CCNF,
ENSG00000215154, STON2, SCAANT1, AC091133.1, LERFS, RBM27-POU4F3, PNMT, AC009403.2, ENSG00000249240, ENSG00000250222, AL034548.1, DNAJC24, LINC02166, SPACA5, ASPM, AC105137.2, XKR4-AS1, RPS27A, LOXL1, ENSG00000186448, PBK, SNHG25, MED29, AKAP13, TRIM5,
KLHL21, ENSG00000237753, PEX1, ERC2, SNRPF, OR2B11, TPM2, ENSG00000249846, MCRIP2, DCTN4, LUC7L3, TBC1D22B, BLTP1, PCSK5, SNORD49A, PLXDC1, C11orf98, GRK5-AS1, TEX9, CCDC61, AGK-DT, AC110285.6, PLPPR2, DPY19L3-DT, NDUFB1,
MLH1, NDRG1, HSD11B1L, DMRTC2, RAB29, BRD2, PKMYT1, ILF3, CPT1C, CECR3, LOC105371899, POLG-DT, ZNF30, ZNF491, ENSG00000258186, ICAM4, LOC124901405, PRDM2, ENSG00000236790, ARID5B, POLB, NFE2L3, AC007938.3, MARS2, AC020910.5,
AVL9, SERTAD2, NCOA3, EBAG9, CDK15, TCEA3, BEX3, TMEM147, CNIH3, TUBB2A, AL049780.2, PDK2, SYNJ2BP, ITFG2-AS1, TNFSF9, LINC01931, ID2, TFPI, MRPS18B, NRBP1, ENSG00000270775, MYOG, COL6A1, IRF7, ANXA2,
CCNI, YKT6, FASTKD1, ZC3H7B, ENSG00000188185, GRWD1, DNAAF19, ENSG00000159216, RPL37A-DT, PDE6D, DUBR, MPHOSPH9, ABHD17B, NEDD9, PIGC, MRPS10, EFCAB6-DT, NDUFA9, XPR1, GAL3ST4, AL023803.3, GNB3, MYO1F, FBXW9, NAA15,
CARHSP1, ENSG00000277444, AC015909.3, ARFRP1, CISD3, ENSG00000277583, ZNF547, GTF2A1, ARHGEF6, CSTF2T, PNKD, MBD6, ENSG00000267422, CCNYL2, NHP2, TMEM167A, DIAPH3, COPS7B, SERAC1, DMAC2, KRTAP2-4, DSTN, AL049539.1, TRAF4, DLG4,
COL16A1, ENSG00000231294, ATP6V1B1, KYAT1, SREK1IP1, AC015522.1, SAT1-DT, CTBS, ENSG00000267287, AL133551.1, ELAC2, EDC3, AMOTL2, NDUFB10, NDUFC1, CHEK1, AC010997.3, ARMC2, ANKUB1, RBM4B, EFCAB6, LPCAT4, CHST10, PPP1R42, ENSG00000255921,
AC011815.1, ORMDL3, ENSG00000223473, TOPBP1, TRBV12-4, NHSL1, RELA, KDM4C, ZBTB44, LINC00240, GLUL, PAFAH1B2, SCFD1, ENSG00000186184, C10orf88, VIM, PEX19, KATNAL2, LINC02202, SAP30L, SPAST, SPG11, NXF1, CASTOR1, DAZAP1,
IL23A, ZNF503-AS1, CDKN2C, GPC1, ENSG00000267228, PPP1R15B, TUBA3FP, MACIR, DNAJC9-AS1, AC005523.1, AC097532.2, AC008443.4, AKAP2, UCHL1, SHC4, LOC124900339, G3BP1, ENSG00000261242, IER3, LCOR, RN7SK, ENSG00000261071, SLC1A3, ENSG00000263307, CST3,
ANKS3, NABP1, RNU6-9, EXO5, KIF11, MIR3120, CCNK, ENSG00000260455, NASP, AC068205.2, SFR1, MSS51, FAM107B, CPSF2, DSTYK, CSNK1G3, DHRS11, ENSG00000264668, HNRNPU, FAM13B, STYX, ACOT6, USP32, RDH11, ENSG00000273269,
GLCE, CSDE1, AL122125.1, TMUB2, SOX13, TSSC2, MRPL22, NKAPD1, SEC22B, CDC40, FXYD6-AS1, PCTP, MRGPRF, COMMD3-BMI1, WDR26, CEP15, TTLL12, ZMAT3, MIR325HG, DNAJC16, TMEM223, HNRNPAB, ENSG00000274430, LOC124904546, POLD2,
AP1M1, DTD2, GUSBP2, PLSCR1, C1D, TIMP1, LINC02572, WDR11, ENSG00000229539, HDAC5, PLD3, NGLY1, SYNE3-AS1, ENPP2, LINC02140, ARRDC3-AS1, SKP1, DNAI7, BCL2L13, WRAP73, POLR1C, FILIP1, SH3TC2, SMARCC1, ZNF385D-AS2,
RAD21-AS1, TXNRD2, RRP36, PIH1D2, FIZ1, B9D1, HAPSTR1, TGFBI, DDX23, KIF18A, SHOC1, EHD4-AS1, ZNF222, PEDS1, MARVELD3, HYCC2, TCF4, TMEM120B, HMOX2, ENSG00000196951, R3HDM2, HSPA5, RECQL5, EYA1, ENSG00000243243,
TRAF3IP2-AS1, COMMD9, PARN, TAF8, KRTAP1-1, OSCP1, ENSG00000261029, TBK1, PRDX1, PHF10, NDUFB7, EXOC3L4, H2AC7, ENSG00000261485, PLAGL2, VCPIP1, RNVU1-2A, JTB, UNC119, RGS3, JRK, SOS1, CLYBL, H4C12, ARSI,
PRKAA1, PRPF39-DT, ZNF714, ITFG2, UBE2D1, LOC100652758, SDC2, SMG6, ADAT2, NUP88, GNG10, TLCD5, GSG1, ENSG00000249572, EIF3A, ENSG00000276784, GSK3A, DLST, DRG2, CAMK2A, AC017002.1, TMEM198B, ODC1, ANK1, MNS1,
KPNA5, CYSRT1, FAM219B, TOB1, PRKCSH, CRYBB2P1, MDM2, F2RL2, ARL14EP, MEIS1, TSC22D2, ERCC4, UBXN7, TMED7-TICAM2, SRRM1, RBM7, RPS3AP26, EME2, HDAC6, GTF2IP12, RBM24, LGMN, H2BC27P, RUFY2, TMEM186,
EPOR, AC124067.4, CNIH4, ENSG00000251015, HMCES, ATP6V0C, NAV2, ZNF670-ZNF695, KAT6A, TRAPPC13, CD164, HJV, PPP1R14A, HSPA6, SACK1D, HERC4, ENSG00000229421, PSMC4, KHK, CAV3, FAM222A, PARP2, SRSF10, CYP2W1, USP5,
CNNM3, ZNF596, TLE6, SHPRH, PKM, SACM1L, SELENOK, COMMD5, XTBD1, PRICKLE1, TCEA2, SIRT2, CDCA7L, PLPP1, ENSG00000226853, ARMC9, HCG15, ATP6V1H, GNE, C6orf58, ITGB2, ENSG00000228624, NEK6, ENSG00000259349, SGCD,
TNS1, ABRAXAS1, CRLS1, PSMG1, NDUFS7, ATG3, AL078605.1, ZNF232, PHGDH, GGCT, SMG1P3, AC091979.2, KDSR, RNF213-AS1, MTF2, NDUFS6, SEC61B, ZNF107, POLR2J4, LOC105370777, BORCS8, H2BC7, P2RX6, AC009812.1, VPS51P1,
TPD52L2, DCAKD, PSMG3-AS1, POLR2E, WASF2, AC005736.2, AC008686.1, ENSG00000248903, FADS2, AL132712.1, TECR, RPL32, BRD4, ACSS2, PIGP, Z82244.2, CASC3, LINC01607, LYPLAL1, TRAPPC2B, ZNF397, ZC3H10, SNORA50C, DDIT4, ENSG00000259843,
ENSG00000151327, ARHGAP1, RPSAP31, ZNF219, CAMKMT, MAD1L1, PPP1R14B-AS1, MEX3C, MIR3681HG, MIR1302-3, ADM, CXXC5, WFDC3, TBC1D19, NTAQ1, LSG1, DERA, SLC9A8, BPGM, GULP1, ENSG00000152926, NCOA6, LOC100271832, PURPL, RPL36A,
ZNF232-AS1, FAM187A, ACAT2, MRPL27, MTHFD2, MCL1, SRBD1, LSM8, MTUS1, ARHGEF25, E4F1, ENSG00000273908, SMIM30, TOR1AIP2, NDUFAF6, DGCR8, MGME1, RAB11A, ENPP3, SRSF6, MYL4, PINX1, AC103952.1, PROB1, GAPDH,
C15orf61, ENSG00000239500, ARFGEF2, WBP11, CPS1, RNF216P1, CCT6B, ENSG00000275198, HSP90B1, SBK2, METAP1D, FCAMR, SLX4IP, KCTD10, KHDRBS2, IGLV11-55, SRSF3, SELENOH, NUBPL, SPACA3, PHACTR4, SNTG1, SLC12A9-AS1, CALR, NTHL1,
FOXN2, CCZ1, SDE2, CDKN2B-AS1, EDEM2, LANCL2, STAT1, PITPNA-AS1, ENSG00000247199, GTPBP3, COMMD6, MRPS21, C1QTNF6, SNORD101, EDC4, RAMP2, MYL11, STK35, ABCE1, ENAH, TRIR, XXYLT1, ENSG00000231170, GNPNAT1, SAP30-DT,
LRRC28, ZNF566, ZNF740, ENSG00000197582, SETD5, AP000347.2, KIF16B, SWT1, H4C3, TFIP11-DT, TNKS2-DT, HARS1, LOC101929270, KLHL9, ENSG00000259320, MRPL35, LINC01315, ST7-OT4, DBNL, H4C2, SMARCD3, ANKLE2, MTBP, ZBTB37, ACYP2,
NUP205, ZNF790, ZC3H11A, SMYD2, IBA57, LAMA2, OAZ3, CLHC1, ZBTB20, AC007907.1, ZNF175, GTF2H3, SNORA57, ZNF337-AS1, SPINT2, IQCC, SH3BGR, CTNND1, TSNAX-DT, TMEM101, ENSG00000233275, LINC01266, TMEM64, GDNF, ENSG00000226419,
ZNF195, GDAP1, POLD1, ENSG00000236021, LOC124903629, ENSG00000237092, ENSG00000277602, PRKAG1, PNRC1, ENSG00000270673, MED15P5, CTIF, ARL5A, ERAL1, DNAJC14, SRP19, PUS10, ACTN2, VPS37B, TTC8, ATP5MF-PTCD1, RNA5SP67, SASH1, CNPPD1, MYH3,
RRM2B, SPATA13, ZNF692-DT, ATP5PO, COA3, RPS24, SNORD15A, TTC5, OXSM, STRA6, WDSUB1, IGF2, NDUFS4, PAF1, ENSG00000273537, RPL14, ENSG00000242337, KDM4B, TPCN1, CACTIN, CNNM4, CAV1, TOP1, CENATAC, RNU6-692P,
PHPT1, TUBA1B, LOC105376892, LOC107986277, TUBGCP6, AP000697.1, CEPT1, RMDN3, VANGL1, AC051619.8, SAMD4B, SNORA9, PUM1, LOC124901990, RRN3P1, KDM1A, TADA2A, ECE1, ALKBH3, ENSG00000256646, RPF1, ENSG00000283151, STRN, LIFR, PHKG2,
ZNF784, EBF4, ACAP3, ENSG00000272853, ZNF322, LOC124905119, ENSG00000182621, PSMB4, DST, CYTH1, ZNF420, SUV39H2, TOR3A, ENSG00000279530, GYG1, BUB3, DDX19A-DT, AASDH, DYNC1I2, SLC25A3, RN7SL473P, PDHA1, AL022323.2, ARHGEF26, ENSG00000228814,
AL136298.1, ALDH9A1, SNHG8, CCND3, NOP10, FLCN, PDE8B, ASH1L, ISL1-DT, SDSL, SEPTIN11, TXNDC15, ANG, LNC-LBCS, PSAP, WASH2P, ENSG00000283549, CCDC6, MAGEF1, PLA2G4C, PCDH10, LOC646548, MRPS31P5, NUCB2, LRRC51,
RDH10, TSN, PON2, CUX1, HSPBP1, ENSG00000277108, CYCS, GPR176, ENSG00000264031, ADGRE3, SYNPO2L, MRPS33, RXYLT1, CPT2, AC104777.1, TRPV3, PDLIM2, RERE, LTV1, ANO10, PRPF18, ESAM, STEEP1, RHOA, LRRC8B,
SRP54, EIF4A3, MRE11, CCDC88A, AGTR1, ZNF160, IGHV3-72, AL391262.1, AFAP1, ENSG00000274760, PGD, ZBED4, PREPL, VASH2, AC087521.3, NDUFB4, UBA3, UTP20, FAM228B, SEPTIN7, ATF3, DGCR6L, FBXO5, ARHGAP42, MAPK7,
EIF2AK3, DCXR-DT, WDCP, TRIM41, CCDC144NL, ENSG00000230695, TSKU, ZNF669, TBC1D24, SCN7A, RARS2, CNKSR3, GABARAP, FHL1P1, ARMCX4, RORA-AS1, ENSG00000260493, DSCR4, TXNIP, YJU2B, ZNF286A, ZNF839, CHIT1, TTI2, PARVA,
NTF3, AC067750.1, ENSG00000251537, ENSG00000266929, APIP, FCHO2, TMCO1, STARD3, ANKRD36, METTL13, RPL31, PNPLA8, MC2R, PELI3, SETD3, HEATR5A-DT, ZNF320, NBPF25P, ENSG00000258101, TIMM29, RBM33-DT, TMEM123, ZNF273, ENSG00000271423, SNHG29,
N4BP2L2, USPL1, ENSG00000258752, INTS2, VPS13B, PXYLP1, TTC9, SNORD46, EOLA1, SLC35B3, PPP1R12A, ZNF519, AAR2, CRPPA, PRKAB1-AS1, ENSG00000259827, TWF1, NOB1, METTL2B, RMND1, LINC00629, GUCD1, AOX2P, GZF1, LGR4,
RPL35, RPS10, ARHGAP19, AC099314.1, SSR2, LIMS1-AS1, ST7-AS1, SNAI2, ENSG00000283138, SNHG7, EFNA5, AC090589.2, SDHB, ENSG00000270477, B4GALT3, ISCA2, ENPP7P4, KIAA1958, SF3B3, TFB2M, ENSG00000255390, ENSG00000280161, BCL6, TTC9-DT, MECR,
FBXO28, ZNF136, ATF2, DGKB, RWDD3, PWWP3A, AC004771.4, PCGF1, HSPD1, PTCD1, HDAC7, ENSG00000245904, TAF1D, DESI2, DPM1, MRPS30-DT, PRMT5-DT, NKTR, TRAJ7, STAT4-AS1, ZNF529-AS1, IKBKB, TPI1, Metazoa_SRP, ENSG00000255465,
DUSP1, GAS7, SLX9, GET1, ABCD4, SCLY, FAM227B, GGNBP2, COL1A1, PSMC2, ELOVL5, GOLPH3L, LRRC9, EIF4A2, RPL18, ENSG00000255966, ANKHD1, CFAP36, SLC39A3, ENSG00000279048, ENSG00000248101, PCBP4, VPS33B-DT, SNRNP48, ENSG00000257155,
DPY30, CCNT2, ENSG00000280110, LDHA, NT5C3A, PACSIN2, AC006116.10, COX5B, ZNF146, POLA2, CACNA1A, SDF2L1, MRPS30, AC005757.1, MYOM1, IER5L, BAG3, RNU4-41P, ENSG00000233797, CREBRF, CBFA2T3, RBBP6, ZNF384, EIF5B, TAMALIN,
MC4R, DDR2, FAM3A, ETV4, HEY1, MAIP1, DIO2, TTLL3, MAEA, DIAPH1, SP1, TUFM, PRRC2A, CUEDC1, DUSP19, FASTKD4, MOGS, AC027644.3, ENSG00000116957, ARSK, FHL2, RARA, ACAA1, OTULIN, TNC,
ANKRD50, ZNF251, PDGFB, ZNF708, IER5, LDLRAD3, LYRM7, SLC39A11, CHPF, NOL11, NEAT1, SRFBP1, TRIM55, ABHD16A, RETSAT, RPL22L1, PTPDC1, ANKRD39, BSG, ENSG00000229388, LRRC71, SYTL2, SLC35E2B, ACTA1, TUBB2B,
NFE2L1, CCZ1B, MIR4482, DBT, USP21, DHPS, ENSG00000205056, VAMP8, ENSG00000213160, BAX, CSNK1A1, RAD23A, ENSG00000281311, ARMC5, AC024909.1, RBM14, PIRAT1, NFIC, NGDN, CPAP, HUWE1, POLR3F, VPS33A, MPDU1, PLPP5,
AKAP3, RMDN1, SAXO1, NCOA7, C9orf85, TBC1D10B, CDS2, BTG2, GAN, TNRC6B, IFT56, UMPS, COX11, FAM193B, ENSG00000223546, SNHG17, GATAD2B, ENSG00000228225, MCM10, ADGRF3, SNORD60, ARHGAP26, SLC50A1, TRIB1, ENSG00000273154,
ID2-AS1, ENSG00000233246, SOX9-AS1, STYXL1, LINC01126, MIR616, SEC61G-DT, MCOLN1, RNVU1-4, ENSG00000215440, LOC105377134, NPEPPSP1, ENSG00000264920, LITAF, IL34, PPIA, SNHG12, AC068831.6, PPP3CB-AS1, CWC15, CYSTM1, DPP9, MORF4L2, PPM1G, KPNA3,
SSR1P2, PABIR1, POLG, EXOSC6, FIS1, AC006504.7, ZNF271P, RBM48, GPC2, ENSG00000229666, ADAM9, ENSG00000120341, ENSG00000240050, AQR, RPS7, GPANK1, ORC3, TRAFD1, MSTO1, ENSG00000269646, FGL2, BMS1P4-AGAP5, SKP2, PAX8-AS1, LINC01497,
MTTP, MAP3K7, NEK2, IMPDH2, TMEM177, ENSG00000272195, MCM3, TM4SF19-AS1, BMS1, ZGPAT, NRP1, TMEM126B, NUMBL, TLDC2, TMEM182, ENSG00000168852, NDUFA12, BTBD3, SNX3, MRPL30, C19orf47, AL162311.3, ABL2, NPHP1, MINCR,
MAK16, RFESD, CEP85, ENSG00000258999, TMF1, TSHZ1, AC015802.4, TRPC4AP, ENSG00000280440, RPS3, MYO1D, COX7C, ZSWIM6, BMF, ENSG00000250349, ENSG00000273299, LINC02453, USP38-DT, TCF3, ENSG00000261220, FEN1, SEPTIN7-DT, ZWILCH, WDFY2, ZBED3,
AC090844.2, ENSG00000176124, ETV1, TAF7, FOXO3, GSPT2, ENSG00000226864, AP3S2, NME1-NME2, BNC2, HMBOX1, RPA3, SUPT7L, ENPP7P6, TTC41P, USP25, RPS9, ALKBH6, ENSG00000274322, CNTN6, STMP1, DIP2A, LINC02706, ENSG00000233438, ENSG00000260870,
DNAJC8, LARS1, PLEKHO1, ENSG00000262633, ENSG00000279123, LOC101927687, ADSL, ENSG00000224128, MRPL42, LINC00670, AL163953.1, RPL34-DT, SRSF4, AL139280.1, C4orf33, RFXANK, IFRD1, CNOT10, MDH2, UNK, AP001172.2, MOB1B, ENSG00000255330, LOC124904072, NLGN2,
POLDIP3, CDK8, TRIM11, FLNC, DBI, GINS4, NF2, IFT52, NUDCD2, ZNF566-AS1, ZFP41, IRGQ, LASP1, POLM, SNORD95, UGGT1, ZNF577, CIAO2A, LY6K, ENSG00000264345, ENSG00000260650, XNDC1N, NET1, VLDLR-AS1, CRTC3-AS1,
H2BC4, UBE2T, ENSG00000258653, METAP2, RHPN1, AC080078.1, ISL2, ZRANB2, ENSG00000272205, C12orf76, ATF4, LINC01816, CHRNA1, HSD17B12, SNORA16A, GGN, SEMA3C, ENSG00000263809, CHCHD7, ENSG00000234323, NDUFA3, TRIQK, FAM199X, LINC02863, SOX9,
KYAT3, LTF, CCT6P3, CC2D2A, DKK1, ZNF106, RASAL2, ENSG00000272741, DNAJB14, CREB3L4, EEF2, DCAF5, SNORA7A, COMMD1, VARS2, FBL, GOLGA2, KDSR-DT, RALB, DDX59, NOL4L, EMC6, STAP2, TLN2-AS2, PDCD4,
SNORD13, RXRG, ENSG00000235084, CDKN3, PSMA2, RTF2, SLC22A17, SERINC4, CDC37, CARD10, NDUFAF1, UBN2, GLS, CDHR3, EMC2, RAPGEF3, DMAC2L, HUS1, CSRNP2, GLUD1P2, LOC124901355, RBBP5, FANCL, MRPL13, IFT54,
ENSG00000230630, AC022613.2, ASB5, ZNF200, RBM12, DMPK, C9, KRCC1, MIR6508, UACA, CRCP, MANEA-DT, COX15, AC135050.4, CDK1, SLC5A3, GPHRB, YLPM1, SSBP1, AC091962.1, SAV1, RMC1, MTRFR, LOC100996660, ZFHX2,
TLE4, ENSG00000232259, SLC60A2-DT, RNASE11, DCLRE1C, LOC100128770, NPL, MIR378D2HG, ZFP28-DT, ARF4, SRSF2, PPP2R5E, C12orf60, SLC38A2, ENSG00000230641, PRIM2, HMGN5, ENSG00000267268, KSR1, DCDC1, BOLA1, ARL6IP6, PHYH, CCDC174, PAPOLG,
E2F5, PBX1, MYOF, BEND3, ARPC1A, MIR1289-1, AC135371.1, NEXN, SHCBP1, FEM1A, MAT2B, ZBTB18, IDH1, ACSL3, CHRAC1, NMRAL1, DNAJA3, ENSG00000145391, EIF3L, RPTOR, AC093702.1, ENSG00000228043, CNOT1, SNRPB, SPOP,
COLEC11, SSB, CLK3, E2F3, USP34, ABCA7, AL161937.1, TEP1, PCNA, VPS54, PNPT1, ADCY6, ACTR3, FBN1, AC064801.1, OR7A5, SLC9A1, MLPH, OBSL1, YIPF3, RPS8, SPTLC1, ENSG00000228801, HMMR, TMEM116,
C1QTNF1, STAG3L4, ZMYND8, LRRC46, DUS4L, TCAIM, TRIM16, CDKL5, ZNF165, ENSG00000280277, EPHA5, BTBD3-AS1, ALG11, BRAP, PANK3, NT5DC2, RN7SL1, STARD8, CHMP4A, NDEL1, INTS12, SPOPL, XRCC4, XPOT, SMARCAD1-DT,
PTBP3, MICOS13, GARRE1, AP000350.5, SEC31A, EEPD1, ANO6, COQ4, SLC27A6, UBE2V1, ENO1-AS1, PUS1, RNU6-601P, TIGD3, AFMID, YBX1, ENPP7P14, PA2G4, ENSG00000236255, RBPMS-AS1, TRAPPC10, TBL3, HSDL2, DGAT1, PRR13,
ARL15, ENSG00000214265, TPST1, MIR4674, BMS1P4, PYGB, ECH1, BCAP29, MYH9, SUMF2, AC087672.1, CLN8, E2F7, HS2ST1, WHAMM, NFYC, TRMT10A, CEP43, HECTD1, ABHD12, USP42, ZNF514, RAB3IP, ABCB7, GPN1,
AL049812.2, LONRF3, XPNPEP1, NFKBIB, PAAF1, GSTP1, RNU6-398P, DAD1, S100A13, BLM, ANAPC15, PEPD, BEND6, TSPYL2, H2BC20P, MRTO4, CCNB1IP1, PSMB6, NUDT16L1, MFSD11, S100A11, ALOXE3, SMAD4, RAB13, AC112220.2,
DNAJA2-DT, IFIT1, GPAM, ENSG00000257139, ADI1, CNPY4, AC073957.1, SERPINE1, TMEM14A, APBA3, FBXL18, CCDC25, BAIAP2, CD163L1, KCNQ2, ZKSCAN3, ENSG00000214832, AC034187.1, TSPAN17, GIGYF2, ARHGAP4, AC007881.3, TNFRSF18, NPEPPS, PPP1R3E,
PARP11, CTSC, ENSG00000246263, LAS1L, PEX39, PBRM1, SUPT20H, LINC03048, EOLA2, CLASP2, AC027801.3, DGUOK, PNP, TUSC2, SPATA17, AL031432.3, CCDC88B, SLC51B, CFAP210, TMEM131L, SULF2, SPAG4, HNRNPF, LBR, WNK1,
PTMA, ENSG00000248861, DRC8, CEBPB, SLK, ATP5PD, MIR4727, UBE2D4, ARHGAP23, ABCC5, LRP6, ENSG00000236056, FAM161A, NR2F6, MIR4521, ITGB8, CAPN10, ZNF493, NIBAN2, PKMP3, RPL6, HIF1A-AS3, CNOT4P1, TNNT1, TMEM38A,
RIMOC1, RGR, LINC03011, HDAC4, AC010336.1, TMED4, AC020611.2, SNX13, CCND1, NOP16, EIF2AK3-DT, MLF2, ZC3H7A, CCDC86P2, CDK13, TDRD3, RNASEH1-DT, LRP1, FASTK, PSMB3, HES1, PPP3R1, KRR1, ENSG00000267334, DCN,
XRCC5, ANGEL2, PLEKHG2, LINC01322, STAG3, ZBTB4, FBXO31, HTR1D, ELOVL1, SNX15, GPN3, DCAF16, ENSG00000235121, ENSG00000275666, PPP1R3C, LRRC17, FBXW2, BX284668.6, KIF27, SELENOI, MYL6B-AS1, H1-5, ERP29, TBC1D5, AF129408.1,
PJA2, TARS1, NXT2, NRSN2-AS1, ENSG00000254860, MIR4754, H2BC11, STT3B, SNHG3, UBC, NCBP2AS2, CCDC14, PFKM, ENSG00000232114, RNU1-1, PRPF40B, IGLV7-46, ENSG00000237021, USP53, NCKAP5, CHRNB1, HAP1, MSH2, CDKN2B, AC073842.1,
RASGRP3, PFN2, RABL2A, KCNB1, MRPL47, MRPL39, CDC23, PLEKHO2, RTN2, TRIM75, NR2C2, HAGH, OSGEP, ERBB3, MRM2, DDX11-AS1, NRBF2, ACTL6A, LENG9, RNF149, ZSCAN31, UBE4A, RPEL1, NSMAF, COG2,
PHYHD1, TIPARP, ZFP36, DPY19L3, ZNF333, LOXL1-AS1, SMNDC1, AMD1, GINS1, FUS, CEP57L1, NAGLU, ENSG00000254678, SMIM12, TYSND1, C11orf91, FAM66B, GUSBP1, MAFA, AC079336.4, TTC7A, DPYSL2, CDK5, MED16, ZNF699,
PCDH10-DT, MIR3153, ENSG00000254182, SLC75A1, TBC1D32, ENSG00000279799, PDCD7, HSD17B11, ENSG00000188459, SLC16A1, RPP25L, ENSG00000261002, REPS1, AC087239.1, ILK, ASNSP3, RAP2A, VRTN, FLRT3, SPAG7, NUP107, ENSG00000230438, SMARCA4, RAB3GAP1, SNURF,
AC243571.2, ASTE1, TPM1, WWTR1, ENSG00000205464, LOC105370921, MIR4522, DNAAF5, TSPAN33, WRNIP1, RBPMS, NIBAN3, IL15, PGF, ATAD2B, ENSG00000276530, ZSCAN32, TMEM18, GNL3, FARP2, DENND1A, HS6ST2, CNOT2, MTCH2, AC010201.1,
AC062015.1, RBFOX3, SNRNP200, BRIP1, TRIM4, NUMA1, YAE1-DT, PMS2, TMT1B, ALG2, RSPH3, PDCD11, ENSG00000224162, COMMD8, PCBP1-AS1, LOC124904135, ENSG00000258704, SNHG32, ENSG00000269590, STAT4, BTK, AP001267.1, ZNF609, RNF19A, GDF15,
NSUN3, ANKRD1, RSRC2, DPY19L4, H3C6, M1AP, PTPRD, SRSF7, UFM1, ATF6-DT, LBH, NIP7, H3-3A, ST3GAL5, LMBRD2, SDCBP2-AS1, UNC45A, TUFT1, ENSG00000206145, COPE, CLU, RPPH1, ENSG00000270316, IFT70A, ZNF776,
GFM2, SMC3, LINC02709, HSP90AA1, LYPLA1, MRPL1, RPL24, SPEF2, ENSG00000216331, PLEC, FAM229B, LIMK1, ZNF557, PHC1, NDUFC2, C1orf105, XAF1, FN1, PDP1, ULBP3, C19orf38, MCM8-AS1, RPS19BP1, ABHD2, TASP1,
LINC00632, METTL17, RNU2-49P, EPHA5-AS1, ENSG00000237301, TSNAX-DISC1, OCIAD1, TRUB2, PRMT5, GLMN, TFIP11, RND1, AL031665.2, COG6, SPAG9, BIRC3, TLCD1, IBA57-DT, USF2, ENSG00000224157, BTN2A2, SINHCAF, SWI5, LINC01625, BACC1,
RHOB, AL731577.2, MMRN2, ENO1, VIT, MCM4, LOXL2, AHSA2P, MRFAP1L2, FAM217B, ENSG00000254706, ENSG00000280987, TSKU-AS1, MSLNL, CIT, SLC2A11, PCDH18, NEK4, ZNF684, ANKRD40, TIMM44, AL135746.1, ANKMY1, MAT2A, POLR2K,
QPCTL, MAP1LC3B, GTF3C5, SEC62, CROT, HYPK, TIMP3, TNFSF13B, HEATR5A, SLC39A8, AC010907.2, PXN-AS1, RCC1, SLC30A1, WTAP, RNU1-38P, SH3BP4, LINC01563, TMEM69, TLN2, CDADC1, RRP15, KRTAP2-5P, KBTBD11-OT1, ENSG00000230658,
BCAR1, AKAP19, NOA1, ARV1, NAPB, SLC20A1, AC067960.1, ENSG00000278077, SLC35D4, LOC124907725, PTK7, RPLP1P13, MRPS5, LRBA, OSR1, MRPL53, IGHVII-49-1, SNORD50B, TEFM, MAP2K7, ENSG00000280431, ENSG00000253630, ENSG00000245910, NDUFB3, MAGEL2,
ATP5F1E, SLFN5, MPLKIP, DNAJC2, RHOBTB3, MORN5, OCSTAMP, HNRNPA1, SH2D6, ZFAND1, MIR4435-1, H2AC20, ENSG00000258082, COPG2, NTRK3, TRBV12-2, ABR, AC026202.2, BEST3, CERCAM, FANCM, PRKAB1, SNORD26, RPLP0, ZNF558,
SNHG19, DOCK9, APH1B, ZNF433-AS1, ANKRD10, TBPL1, TMEM128, BX470209.1, MAFB, ENSG00000213904, RNA5SP22, HOXC11, APEX1, RANBP9, SCAF11, PRAC1, PLAG1, RNF40, TRIM22, ALKBH3-AS1, ACTR10, GRAMD1A, SNORD104, ENSG00000223508, AC133552.5,
TCTA, ENSG00000224032, UGDH-AS1, STAG3L3, EYA2, MGRN1, MIR3651, H2BC18, AL353801.3, CGRRF1, GDI2, DBR1, PTCD3, GPR107, ENSG00000268790, RNU6-1, TRIM2, LCA5L, TMEM63A, LYSMD4, HNRNPA2B1, SHF, SNORA84, RPP21, PARK7,
CBR1, SFPQ, LINC01275, MOB1A, UBA52, ZBTB41, FHIP1B, ZNF367, TMX4, MOCS2-DT, HSPA9, EIF4A1, SNX17, TRIM32, INO80D, RPAIN, SMIM7, TK1, PTPN2, SNX12, TEDC2, PYCR2, SETDB2, ENSG00000264187, ZEB2-AS1,
MPDU1-AS1, CFLAR-AS1, NOTCH1, MTG2, ENSG00000249673, AGBL5-AS1, ATL2, ENSG00000228459, OTULIN-DT, APLP2, H1-3, TPX2, CAPZA2, RBM14-RBM4, OGT, MSC, RABGGTB, RCAN1, SCP2, PTGR2, CDAN1, TRMT9B, JUNB, SLC25A37, CHCHD2,
NUSAP1, AC007663.3, STAC3, ENSG00000246250, RPL36A-HNRNPH2, ENSG00000272657, H4C5, ENSG00000115239, ARL4D, MYADM, RSU1, ENSG00000257135, H3C1, GALM, SNHG11, BCKDHA, RNU4ATAC, C19orf44, ZNF138, CCNA2, ENSG00000272693, RPL41, RHOF, TUBA1C, AC120498.9,
ZBTB44-DT, LACTB, AL360012.1, AXL, ENSG00000234509, ZNF143-AS1, STYXL2, UBP1, GRPEL1, TCF7L2, ZNF343, LINC02971, ZCCHC4, ADAMTS17, SKIC3, PSMC3, SIRT1, ENSG00000268133, ENSG00000227671, ENSG00000224086, CDC6, CEP350, ENSG00000248807, TNFAIP1, STX18-AS1,
MIR7515, PNISR, LOC124900333, AIRE, AL357314.1, TYW3, ARHGAP19-SLIT1, GLG1, SAP30, LRRC30, HSPA8, ASB2, ENSG00000254692, PELI1, DUSP11, DRC9, DHX9, RNA5SP280, SDHAP2, PUS3, MRPL32, IFT38, ENY2, SQSTM1, LINC03013,
MED21, PEDS1-UBE2V1, TMEM41B, ENSG00000227036, SP100, COL3A1, MEPCE, NAGK, ZSCAN30, SUGCT, SAFB2, LTBP4, RWDD3-DT, ENSG00000234961, MAN2A2, OSBPL7, MIR199A2, DARS1-AS1, AC064836.3, ENSG00000272476, DOK7, PAXBP1, SF3B4, ENSG00000228265, SERF2,
OSER1-DT, C19orf53, BRI3, UFC1, CEP250, ENSG00000277072, ENSG00000280155, SLC25A5, ETFRF1, AL358790.1, ROBO1, FAM8A1, FBN1-DT, C10orf90, GMPPA, PRPS1, ATXN2, ESD, TM9SF4, NUAK1, SNX29, ENSG00000279886, RNU2-17P, LIMK2, ENSG00000283196,
ARMH4, NSMCE3, ENSG00000257433, NCALD, AC011731.1, RGS16, NMT1, CDK4, RNU11, NXPE3, PTPN21, RPS20, AC100778.3, POLR1A, FMN1, RBMX, TAF5L, ANKRD36C, WEE2-AS1, MRPL44, BTG1, MED23, IQGAP2, SEC61G, KANSL1L,
BMPR1A, WDR5B, AL590787.1, AC142472.1, PSMD8, TTC23, WDR83OS, ENSG00000236514, UGGT2, ANKRD31, PPCDC, MITD1, SLC68A1, CRKL, LOC100507250, ZNF670, TMLHE, SHROOM2, CUTC, ENSG00000260430, BCAS1, SLC7A7, SNORD54, RPS15AP29, UFL1,
CCDC107, CCT3, SLC25A30, AC010198.1, COX10-DT, MSH3, ENSG00000259060, CMC1, LIN7C, REV3L, TP53, SLC26A2, HNRNPR, ODAD4, ENSG00000236751, PTDSS1, ENSG00000280671, ASTN2, AC110769.2, SRCAP, ENSG00000256566, RNU4-60P, IKBKB-DT, H2AZ1, MRPS24,
MTCL3, ENSG00000200084, YIPF7, TRAPPC2, AC005324.5, EIF3B, ARHGEF26-AS1, ESYT1, CEP112, PRAC2, SGSM3, HERPUD1, BCLAF1, HSF2, SYAP1, BFAR, PHKG1, AL356019.1, MIB1, RPL35A, FAM3C, NLRP3, ASB16-AS1, UROD, AC007250.1,
ENSG00000256861, PAQR4, ZFP36L2, ZNF440, TTLL7, STIP1, FAF1, ZNF43, TAOK3, TSLIG3B, GADD45B, TMSB10, TAF2, TMEM147-AS1, ELK4, CDV3, NDUFS2, TMED1, COX19, MTMR9, AC073263.2, DDX5
